Disease: Congenital Hand Deformities
Species: Homo sapiens
Database: DisGeNET, all sources
UMLS: C0018566
Class: Congenital Abnormality

Score 0.3 or more (8):
- TP63 (tumor protein p63)
- L1CAM (L1 cell adhesion molecule)
- LMNA (lamin A/C)
- PAX3 (paired box 3)
- PTHLH (parathyroid hormone like hormone)
- SOX9 (SRY-box transcription factor 9)
- TFAP2B (transcription factor AP-2 beta)
- ADAMTSL2 (ADAMTS like 2)

Score below 0.1, mostly text-mined (7):
FGF8 FGFR1 ROR2 TBX5 FGF17 FGF16 BHLHA9
